GO term: quinone binding
Species: Xenopus laevis
Database: Gene Ontology annotations
Description: Binding to a quinone, any member of a class of diketones derivable from aromatic compounds by conversion of two CH groups into CO groups with any necessary rearrangement of double bonds.
Identifier: GO:0048038
Parent terms: is a small molecule binding
Child terms with annotated genes: ubiquinone binding (6)
Aspect: molecular function
Evidence codes: IEA electronic annotation

Genes annotated directly: enables, IEA (7):
ndufs2.S, ndufs2.L, ndufs7.L, aoc1.S, ndufs7.S, aoc3.S, aoc3.L

Further genes annotated to more specific terms (6):
- coq10a.L (coenzyme Q10A L homeolog)
- sdhd.L (succinate dehydrogenase complex subunit D, integral membrane protein L homeolog)
- coq10a.S (coenzyme Q10A S homeolog)
- sdhd.S (succinate dehydrogenase complex subunit D, integral membrane protein S homeolog)
- sdhb.S (succinate dehydrogenase complex subunit B, iron sulfur (Ip) S homeolog)
- coq10b.L (coenzyme Q10B L homeolog)
